Transcription factor: ZFX (zinc finger protein X-linked)
Species: Homo sapiens
Database: ChEA3 tissue library, innate immunity
Content: genes co-expressed with the factor in samples of this tissue

Co-expressed genes (300):
ELK4, ZNF136, COA1, ZMYM1, ZSCAN12, RP11-737O24.3, PSMD10P1, UBTFL1, RP13-1056D16.2, RP11-201O14.1, ZBTB24, ARL9, AC233755.2, CTD-2611O12.6, CRYBA1, CTD-3018O17.5, RP11-93I21.2, FAM27D1, PABPC1P13, RP11-1217F2.22, CEACAMP3, PABPC1P6, PABPC1P9, AC093166.2, OR4C9P,
RP11-10F11.3, UBTFL5, OR1E1, AC002310.10, CTD-2350C19.5, PABPC1P12, DSG1, RP11-156G14.6, BCO1, IGHV3-20, CTC-352P4.1, RP11-241F15.1, PABPC1P8, ADH1C, AL355480.1, RP11-395P16.1, FAM218A, CFL1P5, PLIN1, RP11-314N13.10, RP11-674I16.2, PCNAP3, XXBAC-B33L19.15, KB-1027C11.4, MTND5P9,
CACNA1I, ACSM1, RBM11, MTND5P19, EEF1DP1, ARID2, PSMC1P5, LLNLR-285B5.1, IGKV3-11, RPL23AP75, LRRC37A11P, ZDHHC23, NRAP, CFAP100, RP11-161H23.8, GLRA1, RPL39P36, RP11-822E23.6, ADAMTS6, PGBD1, FDPSP8, HSPE1P27, RP11-159F24.2, SETP10, TBC1D29P,
GLYATL1P2, C12orf42, RP1, IGKV3D-11, AC011330.5, STX16-NPEPL1, DMRT1, NRIP2, CTD-2616J11.11, ACSM3, TLL2, CTD-2207O23.12, RP11-648O15.1, TTC21A, ZNF33B, IGKJ3, CCDC32, IGKJ5, DDX6P2, AL132640.1, AC009961.5, PALM2AKAP2, PABPC1L2A, RNPS1P1, PPP4R2,
RPS3AP44, ACTL11P, RPSAP76, ABCB1, RP11-15B24.5, S1PR1, IGHEP2, RP11-61D1.3, RP11-278C7.1, ARHGAP42P5, CRIPTO, MARK2P4, TENT5C, C4BPA, BBIP1, STK17A, RBM15, IGHV3-43, DUX4L45, STIM1, ZNF566, MDH1B, ZNF599, CTD-2192J16.17, CTA-313A17.2,
ALG1L1P, IGKJ4, AC004381.8, OAZ3, SMIM10, TMEM268, OR7A17, VPS4B, MCMBP, GLRA3, DDX59, FBXO5, TFAP2E, TM9SF1, TGIF2, RP11-16E23.4, RP11-371E8.4, TRIM61, GRAPL, SMCHD1, PELI1, DENND4A, SUCLG2P4, DIPK2B, CLDND2,
MTND5P35, NBN, RGN, HSD11B1L, PLA2G4D, GALNTL5, ST3GAL3, SYNE2, RPL9P3, MIER1, ANKHD1, DUX4L31, ZNF626, CDAN1, CD160, RMDN1, RBL2, FBXO7, AGGF1P8, EVA1C, PACRGL, TBC1D3B, NTRK1, GTF2H2C_2, NUP54,
ZNF862, LYRM2, CCDC117, INO80D, AC136289.1, ENPP7P8, NIPBL, TC2N, SCLT1, ERCC5, OFCC1, BUD13, RAPGEF2, ZNF408, SWT1, LIPE, GLYATL1, DYDC1, TBC1D26, GALNT7, NBAS, BAG4, RP11-34P1.1, CNGA1, ZC3HAV1,
SGO1, SYPL1, ICA1L, IGHJ4, FAM86C1P, RNLS, MYPN, TMEM167B, LDHAL6A, PTAR1, SPATA31C1, AL353662.1, CRAMP1, ZBTB37, CEACAM5, FER1L5, SIAH3, DENND5A, RPP40, RIPPLY3, ELF3, MED13, RIF1, RP2, RBMXL1,
IGKJ1, ANGPT2, HMGB1P3, PAPOLG, WNT7B, RAB3GAP1, HCG27, AC112198.1, FAM27E3, AC009060.2, RPUSD4, RP11-729L2.2, ZNF549, NOL9, FRMD7, DDX60, KASH5, RP11-163E9.1, GALNT15, PRDM2, FZD4, SFR1, GS1-124K5.2, ZNF841, LEMD3,
DCUN1D1, FNDC3B, XRN1, XAF1, GCNT4, PLEKHF2, SUGP1, APPBP2, BCORL1, EPC2, DNAH14, GPATCH2, SCTR, SEC23IP, CFL1P2, SLC35A2, PLEKHG7, MED13L, ARL5B, NAA35, ISOC1, TNFAIP3, TASOR2, FAM111A, BRCA2,
HEATR4, RP11-452D2.2, CLIC4, PIP4K2C, KBTBD2, RASGEF1B, TMEM64, JAK3, RP11-495P10.10, HMGB1P39, NHLRC2, FXYD3, TMEM41B, GEMIN8, CLDN12, CRYZL1, NR3C1, ZZZ3, MAGEA10, PMAIP1, KIAA0825, HIPK3, RAP2C, ZBTB43, RNF14
